microRNA set: regulation of fibroblast growth factor receptor signaling pathway involved in neural plate anterior/posterior pattern formation (GO:2000313)
Species: Homo sapiens
Database: miEAA, GO Annotations indirect mature

microRNAs (1):
- hsa-miR-200c-3p
